# GOBP_PHOTOTRANSDUCTION_VISIBLE_LIGHT

Organism: Homo sapiens
Source: MSigDB 2026.2.Hs, GO biological process

phototransduction, visible light

Members (28):
- RHO (rhodopsin)
- GNAQ (G protein subunit alpha q)
- CAMKMT (calmodulin-lysine N-methyltransferase)
- GNA11 (G protein subunit alpha 11)
- PDE6B (phosphodiesterase 6B)
- GNAT3 (G protein subunit alpha transducin 3)
- PDE6H (phosphodiesterase 6H)
- GRK7 (G protein-coupled receptor kinase 7)
- SAG (S-antigen visual arrestin)
- OPN1MW3 (opsin 1, medium wave sensitive 3)
- GNAT1 (G protein subunit alpha transducin 1)
- OPN1LW (opsin 1, long wave sensitive)
- OPN1SW (opsin 1, short wave sensitive)
- RGS9 (regulator of G protein signaling 9)
- GNAT2 (G protein subunit alpha transducin 2)
- GRK1 (G protein-coupled receptor kinase 1)
- ARR3 (arrestin 3)
- RP1 (RP1 axonemal microtubule associated)
- GUCY2D (guanylate cyclase 2D, retinal)
- PDE6A (phosphodiesterase 6A)
- NMT2 (N-myristoyltransferase 2)
- NMT1 (N-myristoyltransferase 1)
- ABCA4 (ATP binding cassette subfamily A member 4)
- GRK4 (G protein-coupled receptor kinase 4)
- GUCY2F (guanylate cyclase 2F, retinal)
- OPN1MW (opsin 1, medium wave sensitive)
- OPN1MW2 (opsin 1, medium wave sensitive 2)
- PDE6C (phosphodiesterase 6C)

Exact source: GO:0007603
